# abnormally ventralized embryo

Organism: Xenopus tropicalis
Source: Xenbase phenotype annotations

Abnormal(ly) ventralized of embryo (Temporary definition).

Genes whose perturbation gives this phenotype (1):
- nipbl (NIPBL, cohesin loading factor): morpholino injection PMID:17112317

Identifier: XPO:0115386
